Organism: Homo sapiens
Source: Enrichr library HuBMAP ASCTplusB augmented 2022
Set type: marker genes of a cell type
Resource: https://hubmapconsortium.github.io/ccf-asct-reporter/

Genes (104):
CHGA INSL5 INSM1 RP11-270B14.1 RP11-270C12.3 RP11-270F18.2 RP11-270L13.1 RP11-270M14.1 RP11-271C24.3 RP11-271K11.1 RP11-271K11.5 RP11-271K11.6 RP11-272G22.1 RP11-272G22.2 RP11-272G22.3 RP11-272J7.6 RP11-272L13.2 RP11-272L13.4 RP11-272M24.2 RP11-272P10.3 RP11-273P3.1 RP11-274B18.3 RP11-274B21.1 RP11-274B21.12 RP11-274B21.13
RP11-274B21.2 RP11-274B21.3 RP11-274B21.4 RP11-274B21.5 RP11-274E6.1 RP11-274E7.1 RP11-274E7.2 RP11-274J15.2 RP11-281B1.2 RP11-281H11.2 RP11-281J9.1 RP11-281O15.2 RP11-281O15.5 RP11-281O15.7 RP11-281P11.1 RP11-282M16.1 RP11-282M24.1 RP11-283C24.2 RP11-284B18.3 RP11-284H12.1 RP11-284L19.1 RP11-285A15.1 RP11-285M22.2 RP11-286B5.1 RP11-286H14.1
RP11-286H14.2 RP11-286H14.4 RP11-286N22.8 RP11-287D1.3 RP11-287F9.1 RP11-287J9.1 RP11-288C17.1 RP11-288C17.3 RP11-288D15.1 RP11-288E14.2 RP11-288G3.3 RP11-288G3.4 RP11-288H12.3 RP11-288K12.1 RP11-289A15.1 RP11-289E15.1 RP11-289I10.2 RP11-289I10.3 RP11-289K10.1 RP11-28B23.1 RP11-28O3.1 RP11-28P17.3 RP11-290D2.5 RP11-290H9.2 RP11-290I21.2
RP11-290L1.4 RP11-290L1.6 RP11-290L1.7 RP11-290L7.3 RP11-290L7.5 RP11-290O12.1 RP11-290P14.2 RP11-291C6.1 RP11-291H24.1 RP11-291L19.1 RP11-291L22.9 RP11-291O7.1 RP11-292B8.2 RP11-292I17.1 RP11-292K15.1 RP11-292K15.2 RP11-293A21.2 RP11-293B20.2 RP11-293B7.1 RP11-293D9.2 RP11-293F5.8 RP11-293G6__B.8 RP11-293I14.2 RP11-293K19.1 RP11-294C11.1
RP11-294C11.10 RP11-294C11.11 RP11-294C11.3 SYP

Set: Neuroendocrine cell - Large Intestine
